choline deficiency disease
Rattus norvegicus, Alliance of Genome Resources disease annotations

A nutritional deficiency disease that is characterized by deficiency of choline, which has been associated with development of fatty liver, and possibly has material basis in inadequate intake and exacerbated by a genetic predisposition.

Identifier: DOID:8456
Synonyms: choline deficiencies; choline deficiency
Parent terms: is a Vitamin B Deficiency
Evidence codes: IDA direct assay; IEP expression pattern

Associated genes (3):
- Dnmt3l (DNA methyltransferase 3 like): marker, IEP PMID:17724018
- Mbd2 (methyl-CpG binding domain protein 2): marker, IEP PMID:17724018 | implicated, IDA PMID:17724018
- Dnmt1 (DNA methyltransferase 1): implicated, IDA PMID:17724018 | marker, IEP PMID:17724018
